# wagr syndrome

Organism: Homo sapiens
Source: Harmonizome dataset DISEASES Curated Gene-Disease Association Evidence Scores
Set type: disease
Association: gene-disease associations by integrating evidence from manual literature curation
Measurement: association by literature curation

A chromosomal disease that is a nephroblastoma that results_in a rare genetic syndrome in which affected children are predisposed to develop Wilms tumor, Aniridia (absence of the colored part of the eye, the iris), genitourinary anomalies, and mental retardation. The condition results from a deletion on chromosome 11 resulting in the loss of several genes. As such, it is one of the best studied examples of a condition caused by loss of neighbouring (contiguous) genes. (Human Disease Ontology, DOID_14515)

Genes (3):
BDNF, PAX6, WT1
